Relations of Homo sapiens CCDC126 in curated interaction databases, through Pathway Commons

CCDC126 interacts with GPM6A (IntAct/BioGRID) [PMID 26186194, 28514442, 33961781]; HTT (IntAct/BioGRID) [PMID 23275563]; MFF (IntAct/BioGRID) [PMID 28514442, 33961781]; NIPAL1 (BioGRID) [PMID 33961781].